# regulation of TORC1 signaling

Organism: Rattus norvegicus
Source: Gene Ontology annotations
Aspect: biological process
Evidence codes: IBA biological aspect of ancestor; IEA electronic annotation; ISO sequence orthology; ISS sequence or structural similarity

Any process that modulates the frequency, rate or extent of TORC1 signaling.

Genes annotated directly (7):
- C9orf72 (C9orf72, member of C9orf72-SMCR8 complex): involved in, ISS; IBA; IEA; ISO
- Dgkq (diacylglycerol kinase, theta): involved in, ISO
- Dyrk3 (dual specificity tyrosine phosphorylation regulated kinase 3): involved in, ISS; ISO
- Kics2 (KICSTOR subunit 2): involved in, IEA
- Rraga (Ras-related GTP binding A): involved in, ISS
- Rragc (Ras-related GTP binding C): involved in, ISO
- Samtor (S-adenosylmethionine sensor upstream of mTORC1): involved in, ISO

Genes annotated directly: involved in, IEA; ISO (5):
Ctns, Sar1a, Sar1b, Sesn2, Smcr8

Further genes annotated to more specific terms (100):
- Rragb (Ras-related GTP binding B)
- Mios (meiosis regulator for oocyte development)
- Depdc5 (DEP domain containing 5, GATOR1 subcomplex subunit)
- Sirt1 (sirtuin 1)
- Prkaa2 (protein kinase AMP-activated catalytic subunit alpha 2)
- Otub1 (OTU deubiquitinase, ubiquitin aldehyde binding 1)
- Usp4 (ubiquitin specific peptidase 4)
- Rhebl1 (RHEB like 1)
- Lamtor5 (late endosomal/lysosomal adaptor, MAPK and MTOR activator 5)
- Atm (ATM serine/threonine kinase)
- Wdr24 (WD repeat domain 24)
- Otud7b (OTU deubiquitinase 7B)
- Otud5 (OTU deubiquitinase 5)
- Rragd (Ras-related GTP binding D)
- Klhl22 (kelch-like family member 22)
- Slc38a9 (solute carrier family 38, member 9)
- Pih1d1 (PIH1 domain containing 1)
- Lamtor4 (late endosomal/lysosomal adaptor, MAPK and MTOR activator 4)
- Stk11 (serine/threonine kinase 11)
- Rnf152 (ring finger protein 152)
- Sting1 (stimulator of interferon response cGAMP interactor 1)
- Pten (phosphatase and tensin homolog)
- Prkaca (protein kinase cAMP-activated catalytic subunit alpha)
- Ep300 (EP300 lysine acetyltransferase)
- Srms (src-related kinase lacking C-terminal regulatory tyrosine and N-terminal myristylation sites)
- Cul3 (cullin 3)
- Csnk1a1 (casein kinase 1, alpha 1)
- Ube2w (ubiquitin-conjugating enzyme E2W)
- Src (SRC proto-oncogene, non-receptor tyrosine kinase)
- Kptn (kaptin (actin binding protein))
- Rps6kb1 (ribosomal protein S6 kinase B1)
- Gpr155 (G protein-coupled receptor 155)
- Vhl (von Hippel-Lindau tumor suppressor)
- Ywhaz (tyrosine 3-monooxygenase/tryptophan 5-monooxygenase activation protein, zeta)
- Gpr137b (G protein-coupled receptor 137B)
- Atxn3 (ataxin 3)
- Rbx1 (ring-box 1)
- Usp7 (ubiquitin specific peptidase 7)
- Ogt (O-linked N-acetylglucosamine (GlcNAc) transferase)
- Nprl2 (NPR2-like, GATOR1 complex subunit)
- Lamtor3 (late endosomal/lysosomal adaptor, MAPK and MTOR activator 3)
- Nlk (nemo like kinase)
- Tsc1 (TSC complex subunit 1)
- Npc1 (NPC intracellular cholesterol transporter 1)
- Tbc1d7 (TBC1 domain family, member 7)
- Pim1 (Pim-1 proto-oncogene, serine/threonine kinase)
- Lamtor1l1 (late endosomal/lysosomal adaptor, MAPK and MTOR activator 1 like 1)
- Flcn (folliculin)
- Atp6v0c (ATPase H+ transporting V0 subunit C)
- Pip4p1 (phosphatidylinositol-4,5-bisphosphate 4-phosphatase 1)
- Lamtor2 (late endosomal/lysosomal adaptor, MAPK and MTOR activator 2)
- Prkacb (protein kinase cAMP-activated catalytic subunit beta)
- Fnip1 (folliculin interacting protein 1)
- Nprl3 (NPR3-like, GATOR1 complex subunit)
- Clec16a (C-type lectin domain containing 16A)
- Atp6v1a (ATPase H+ transporting V1 subunit A)
- Usp32 (ubiquitin specific peptidase 32)
- Ywhag (tyrosine 3-monooxygenase/tryptophan 5-monooxygenase activation protein, gamma)
- Akt1s1 (AKT1 substrate 1)
- Atp6v1e1 (ATPase H+ transporting V1 subunit E1)
- Tsc2 (TSC complex subunit 2)
- Tbk1 (TANK-binding kinase 1)
- Rnf167 (ring finger protein 167)
- Ube2d1 (ubiquitin-conjugating enzyme E2D 1)
- Sesn1 (sestrin 1)
- Atp6ap1 (ATPase H+ transporting accessory protein 1)
- Mapk3 (mitogen activated protein kinase 3)
- Deptor (DEP domain containing MTOR-interacting protein)
- Gabarap (GABA type A receptor-associated protein)
- Lamtor1 (late endosomal/lysosomal adaptor, MAPK and MTOR activator 1)
- Seh1l (SEH1-like nucleoporin)
- Atp6v0d1 (ATPase H+ transporting V0 subunit D1)
- Gpr137c (G protein-coupled receptor 137C)
- Szt2 (SZT2 subunit of KICSTOR complex)
- Shq1 (SHQ1, H/ACA ribonucleoprotein assembly factor)
- Castor1 (cytosolic arginine sensor for mTORC1 subunit 1)
- Stambpl1 (STAM binding protein-like 1)
- Ube3a (ubiquitin protein ligase E3A)
- Peli1 (pellino E3 ubiquitin protein ligase 1)
- Mat2a (methionine adenosyltransferase 2A)
- Sik3 (SIK family kinase 3)
- Ube2n (ubiquitin-conjugating enzyme E2N)
- Sec13 (SEC13, nuclear pore and COPII component)
- Lars1 (leucyl-tRNA synthetase 1)
- Alg13 (ALG13, UDP-N-acetylglucosaminyltransferase subunit)
- Akt1 (AKT serine/threonine kinase 1)
- Wdr59 (WD repeat domain 59)
- Fnip2 (folliculin interacting protein 2)
- Itfg2 (integrin alpha FG-GAP repeat containing 2)
- Tulp3 (TUB like protein 3)
- Foxp1 (forkhead box P1)
- Prkaa1 (protein kinase AMP-activated catalytic subunit alpha 1)
- Prmt1 (protein arginine methyltransferase 1)
- Atp6v1d (ATPase H+ transporting V1 subunit D)
- Rheb (Ras homolog, mTORC1 binding)
- Spaar (small regulatory polypeptide of amino acid response)
- Castor2 (cytosolic arginine sensor for mTORC1 subunit 2)
- Sesn3 (sestrin 3)
- Syk (spleen associated tyrosine kinase)
- Psenen (presenilin enhancer gamma secretase subunit)

Identifier: GO:1903432
Synonyms: regulation of TORC1 signal transduction
Parent terms: is a regulation of TOR signaling
Regulates: regulates TORC1 signaling
Child terms with annotated genes: negative regulation of TORC1 signaling (50); positive regulation of TORC1 signaling (62)
